GOMF_CALCIUM_DEPENDENT_PROTEIN_SERINE_THREONINE_PHOSPHATASE_ACTIVITY
Homo sapiens, MSigDB 2026.2.Hs, GO molecular function

calcium-dependent protein serine/threonine phosphatase activity

Exact source: GO:0004723

Members (7):
CAMK2G, PPM1A, PPM1F, PPP3CA, PPP3CB, PPP3CC, PPP3R1
